GO term: response to symbiotic bacterium
Species: Candida tropicalis MYA-3404
Database: Gene Ontology annotations
Description: Any process that results in a change in state or activity of a cell or an organism (in terms of movement, secretion, enzyme production, gene expression, etc.) as a result of a stimulus from a symbiotic bacterium, a bacterium living in close physical association with another organism.
Identifier: GO:0009609
Synonyms: response to symbiotic bacteria
Parent terms: is a response to symbiont; is a response to bacterium
Aspect: biological process
Evidence codes: IEA electronic annotation

Genes annotated directly (1):
- ECE1 (candidalysin): acts upstream of or within, IEA
